Organism: Homo sapiens
Source: Harmonizome dataset KEA Substrates of Kinases
Set type: kinase
Association: substrate-kinase associations from low-throughput or high-throughput phosphoproteomics data
Measurement: association by data aggregation

Genes (80):
PRKDC, VANGL2, EPN2, TJP2, SPIB, VTN, MDM2, YAP1, PER2, TGFBR2, MTSS1, KIR3DL1, CACNB4, OSR1, HIF1A, FHOD1, RHO, EMSY, IKBKG, MRE11, DVL2, PIK3R1, TP53, DHX16, MAP1A,
PHF10, NFKBIA, ANXA9, CAV3, APC, C9orf78, IGSF9B, AKT1, CDC25C, ZNF106, MAPT, BID, DNMT1, PRKD2, RANBP2, AKT3, MAP2, MC1R, CTNNB1, MEF2D, ZAP70, CDK5, DCK, HELB, AGAP2,
RBL1, SUB1, CDH1, SLC4A1, CSNK1E, PSEN2, BACE1, PSEN1, MSH6, SLC18A2, NACC1, YTHDC1, RFC1, GJA1, SNCA, MIER1, AKAP12, BTAF1, ARHGAP35, SNAPIN, SRF, NFATC3, OGA, RTN2, NCOA3,
ACIN1, UHRF1, STAMBP, YWHAQ, NUCLEOLIN

Gene list: CSNK1D
casein kinase 1, delta. This gene is a member of the casein kinase I (CKI) gene family whose members have been implicated in the control of cytoplasmic and nuclear processes, including DNA replication and repair. The encoded protein may also be involved in the regulation of apoptosis, circadian rhythm, microtubule dynamics, chromosome segregation, and p53-mediated effects on growth. The encoded protein is highly similar to the mouse and rat CK1 delta homologs. Three transcript variants encoding different isoforms have been found for this gene. [provided by RefSeq, Feb 2014] (NCBI Entrez Gene Database, 1453)
Link: http://www.ncbi.nlm.nih.gov/gene/1453
